Organism: Xenopus tropicalis
Source: Gene Ontology annotations
Aspect: molecular function
Evidence codes: IBA biological aspect of ancestor; IEA electronic annotation

Genes annotated directly (1):
- gpd2: enables, IEA; IBA

GO term: glycerol-3-phosphate dehydrogenase (quinone) activity
Catalysis of the reaction: sn-glycerol 3-phosphate + a quinone = glycerone phosphate + a quinol.
Identifier: GO:0004368
Parent terms: is a oxidoreductase activity, acting on the CH-OH group of donors, quinone or similar compound as acceptor
